Pathway: Folate Metabolism
Species: Homo sapiens
Database: SMPDB, Enrichment Map gene sets
Identifier: SMP0000053

Genes (12):
- ALDH1L1 (aldehyde dehydrogenase 1 family member L1)
- DHFR (dihydrofolate reductase)
- FPGS (folylpolyglutamate synthase)
- FTCD (formimidoyltransferase cyclodeaminase)
- GGH (gamma-glutamyl hydrolase)
- MTFMT (mitochondrial methionyl-tRNA formyltransferase)
- MTHFD1 (methylenetetrahydrofolate dehydrogenase, cyclohydrolase and formyltetrahydrofolate synthetase 1)
- MTHFD1L (methylenetetrahydrofolate dehydrogenase (NADP+ dependent) 1 like)
- MTHFD2 (methylenetetrahydrofolate dehydrogenase (NADP+ dependent) 2, methenyltetrahydrofolate cyclohydrolase)
- MTHFR (methylenetetrahydrofolate reductase)
- MTHFS (methenyltetrahydrofolate synthetase)
- SLC46A1 (solute carrier family 46 member 1)
